GO term: peripheral nervous system neuron axonogenesis
Species: Gallus gallus
Database: Gene Ontology annotations
Description: Generation of a long process from a neuron whose cell body resides in the peripheral nervous system. The axon carries action potential from the cell body towards target cells.
Identifier: GO:0048936
Parent terms: is a axonogenesis; part of peripheral nervous system neuron development
Aspect: biological process
Evidence codes: IEA electronic annotation

Genes annotated directly (1):
- ISL1 (ISL LIM homeobox 1): involved in, IEA
